Organism: Homo sapiens
Source: Harmonizome dataset COSMIC Cell Line Gene CNV Profiles
Set type: cell line
Association: gene-cell line associations by copy number variation of gene across cell lines
Measurement: copy number variation by microarray

High copy number (58):
- ELOVL6 (ELOVL fatty acid elongase 6)
- CISD2 (CDGSH iron sulfur domain 2)
- LEF1-AS1 (LEF1 antisense RNA 1)
- ENPEP (glutamyl aminopeptidase)
- CXXC4 (CXXC finger protein 4)
- NDST4 (N-deacetylase and N-sulfotransferase 4)
- CYP2U1 (cytochrome P450 family 2 subfamily U member 1)
- ARSJ (arylsulfatase family member J)
- SLC39A8 (solute carrier family 39 member 8)
- RPL34 (ribosomal protein L34)
- MIR1243 (microRNA 1243)
- CASP6 (caspase 6)
- ARHGEF38-IT1 (ARHGEF38 intronic transcript 1)
- LRIT3 (leucine rich repeat, Ig-like and transmembrane domains 3)
- MCUB (mitochondrial calcium uniporter dominant negative subunit beta)
- MIR577 (microRNA 577)
- HADH (hydroxyacyl-CoA dehydrogenase)
- OSTC (oligosaccharyltransferase complex non-catalytic subunit)
- AIMP1 (aminoacyl tRNA synthetase complex interacting multifunctional protein 1)
- TACR3 (tachykinin receptor 3)
- EGF (epidermal growth factor)
- ARHGEF38 (Rho guanine nucleotide exchange factor 38)
- LEF1 (lymphoid enhancer binding factor 1)
- GSTCD (glutathione S-transferase C-terminal domain containing)
- NPNT (nephronectin)
- CENPE (centromere protein E)
- ANK2 (ankyrin 2)
- CFI (complement factor I)
- UBE2D3 (ubiquitin conjugating enzyme E2 D3)
- BDH2 (3-hydroxybutyrate dehydrogenase 2)
- SLC9B1 (solute carrier family 9 member B1)
- UGT8 (UDP glycosyltransferase 8)
- GAR1 (GAR1 ribonucleoprotein)
- RRH (retinal pigment epithelium-derived rhodopsin homolog)
- NFKB1 (nuclear factor kappa B subunit 1)
- INTS12 (integrator complex subunit 12)
- PLA2G12A (phospholipase A2 group XIIA)
- PPA2 (inorganic pyrophosphatase 2)
- FAM241A (family with sequence similarity 241 member A)
- TBCK (TBC1 domain containing kinase)
- SLC9B2 (solute carrier family 9 member B2)
- COL25A1 (collagen type XXV alpha 1 chain)
- PITX2 (paired like homeodomain 2)
- TET2 (tet methylcytosine dioxygenase 2)
- MANBA (mannosidase beta)
- DKK2 (dickkopf Wnt signaling pathway inhibitor 2)
- SGMS2 (sphingomyelin synthase 2)
- PAPSS1 (3'-phosphoadenosine 5'-phosphosulfate synthase 1)
- RPL34-DT (RPL34 divergent transcript)
- MIR1973 (microRNA 1973)
- AP1AR (adaptor related protein complex 1 associated regulatory protein)
- TIFA (TRAF interacting protein with forkhead associated domain)
- EXOC2 (exocyst complex component 2)
- SEC24B (SEC24 homolog B, COPII component)
- GIMD1 (GIMAP family P-loop NTPase domain containing 1)
- SEC24B-AS1 (SEC24B antisense RNA 1)
- CAMK2D (calcium/calmodulin dependent protein kinase II delta)
- ALPK1 (alpha kinase 1)

Low copy number (9):
- TRAV20 (T cell receptor alpha variable 20)
- TRD (T cell receptor delta locus)
- MTRNR2L6 (MT-RNR2 like 6 (pseudogene))
- PRSS1 (serine protease 1)
- TRA (T cell receptor alpha locus)
- TRGC2 (T cell receptor gamma constant 2)
- TRAC (T cell receptor alpha constant)
- TRDC (T cell receptor delta constant)
- TARP (TCR gamma alternate reading frame protein)

Gene set: HH
